Organism: Rattus norvegicus
Source: Gene Ontology annotations
Aspect: biological process
Evidence codes: IEA electronic annotation; ISO sequence orthology

Genes annotated directly (2):
- Bmpr1a (bone morphogenetic protein receptor type 1A): involved in, IEA; ISO
- Nkx2-5 (NK2 homeobox 5): acts upstream of or within, ISO | involved in, ISO

Genes annotated directly: acts upstream of or within, ISO (4):
Cdc42, Gja5, Mir1, Nrg1

Further genes annotated to more specific terms (15):
- Kcnj8 (potassium inwardly-rectifying channel, subfamily J, member 8)
- Shox2 (SHOX homeobox 2)
- Irx3 (iroquois homeobox 3)
- Isl1 (ISL LIM homeobox 1)
- Mesp1 (mesoderm posterior bHLH transcription factor 1)
- Popdc2 (popeye domain cAMP effector 2)
- Gata6 (GATA binding protein 6)
- Tbx3 (T-box transcription factor 3)
- Tbx5 (T-box transcription factor 5)
- Id2 (inhibitor of DNA binding 2)
- Tbx18 (T-box transcription factor 18)
- Dsg2 (desmoglein 2)
- Maml1 (mastermind-like transcriptional coactivator 1)
- Popdc1 (popeye domain cAMP effector 1)
- Notch1 (notch receptor 1)

GO term: cardiac conduction system development
The process whose specific outcome is the progression of the cardiac conduction system over time, from its formation to the mature structure. The cardiac conduction system consists of specialized cardiomyocytes that regulate the frequency of heart beat.
Identifier: GO:0003161
Synonyms: cardiac impulse conducting system development; heart conduction system development
Parent terms: is a cardiac muscle tissue development
Child terms with annotated genes: atrioventricular node development (6); sinoatrial node development (9); His-Purkinje system development (6)
